Gene set: ppp2ca
Species: Homo sapiens
Database: Harmonizome dataset GeneRIF Biological Term Annotations
Description: protein phosphatase 2, catalytic subunit, alpha isozyme. This gene encodes the phosphatase 2A catalytic subunit. Protein phosphatase 2A is one of the four major Ser/Thr phosphatases, and it is implicated in the negative control of cell growth and division. It consists of a common heteromeric core enzyme, which is composed of a catalytic subunit and a constant regulatory subunit, that associates with a variety of regulatory subunits. This gene encodes an alpha isoform of the catalytic subunit. [provided by RefSeq, Jul 2008] (NCBI Entrez Gene Database, 5515)
Set type: biological term
Association: gene-biological term associations from literature-supported statements describing functions of genes
Measurement: association by literature curation

Genes (4):
TNFRSF11B PPP2CA TNFSF11 CDK1
